Negative Regulation of Protein Polymerization (GO:0032272)
Homo sapiens, Enrichr library GO Biological Process 2026

Set type: genes annotated to a Gene Ontology biological process
Resource: http://www.geneontology.org/

Genes (26):
- HIP1R (huntingtin interacting protein 1 related)
- DYRK1A (dual specificity tyrosine phosphorylation regulated kinase 1A)
- TWF1 (twinfilin actin binding protein 1)
- STMN2 (stathmin 2)
- CYRIB (CYFIP related Rac1 interactor B)
- MAP2 (microtubule associated protein 2)
- PRKCD (protein kinase C delta)
- ARFGEF1 (ARF guanine nucleotide exchange factor 1)
- MAPRE1 (microtubule associated protein RP/EB family member 1)
- TBCD (tubulin folding cofactor D)
- TWF2 (twinfilin actin binding protein 2)
- SSH3 (slingshot protein phosphatase 3)
- KANK3 (KN motif and ankyrin repeat domains 3)
- KANK4 (KN motif and ankyrin repeat domains 4)
- KANK1 (KN motif and ankyrin repeat domains 1)
- SSH2 (slingshot protein phosphatase 2)
- CLIP3 (CAP-Gly domain containing linker protein 3)
- TMSB4X (thymosin beta 4 X-linked)
- MYADM (myeloid associated differentiation marker)
- INPP5J (inositol polyphosphate-5-phosphatase J)
- SNCA (synuclein alpha)
- CDH5 (cadherin 5)
- EML2 (EMAP like 2)
- SLIT2 (slit guidance ligand 2)
- SSH1 (slingshot protein phosphatase 1)
- TUBB4A (tubulin beta 4A class IVa)
